fungal resistance increased
Caenorhabditis elegans, WormBase phenotype annotations

Animals are less prone to infection by a fungus compared to control.

Identifier: WBPhenotype:0002483
Parent terms: is a pathogen resistance increased

Genes whose perturbation gives this phenotype (13):
- end-1 (GATA-type domain-containing protein): (RNAi) WBPaper00046695
- ces-1 (C2H2-type domain-containing protein): (RNAi) WBPaper00046695
- skn-1 (BZIP domain-containing protein;Protein skinhead-1): (allele) WBPaper00066568
- ngn-1 (Helix-loop-helix protein ngn-1): (RNAi) WBPaper00046695
- hlh-16 (BHLH domain-containing protein): (RNAi) WBPaper00046695
- unc-55 (Nuclear hormone receptor unc-55): (RNAi) WBPaper00046695
- tbx-31 (Putative T-box protein 31): (RNAi) WBPaper00046695
- mef-2 (MEF2 transcription factor homolog): (RNAi) WBPaper00046695
- lab-1 (Long arms of the bivalent protein 1): (RNAi) WBPaper00046695
- F56A8.3 (Disease resistance R13L4/SHOC-2-like LRR domain-containing protein;uncharacterized protein): (RNAi) WBPaper00046695
- fkh-10 (Fork-head domain-containing protein): (RNAi) WBPaper00046695
- hlh-8 (Twist-related protein): (RNAi) WBPaper00046695
- vps-72 (Vacuolar protein sorting-associated protein 72 homolog): (RNAi) WBPaper00046695
